Organism: Schizosaccharomyces pombe
Source: PomBase single-locus phenotype annotations (part 4 of 7)

Genes whose perturbation gives this phenotype, continued:
- mtr4: mtr4delta (deletion, microscopy) PMID:20473289; mtr4delta (deletion, microscopy) PMID:23697806
- mts4: mts4delta (deletion, microscopy) PMID:20473289; mts4delta (deletion, microscopy) PMID:23697806; mts4-1 (unknown, Not assayed or wild type, cell growth assay) PMID:9325304; 1 more
- mtx2: mtx2delta (deletion, microscopy) PMID:20473289; mtx2delta (deletion, microscopy) PMID:23697806
- mug135: tdk1delta (deletion, microscopy) PMID:20473289; tdk1delta (deletion, microscopy) PMID:23697806
- mug160: mug160delta (deletion, microscopy) PMID:20473289; mug160delta (deletion, microscopy) PMID:23697806
- mug174: mug174delta (deletion, microscopy) PMID:20473289; mug174delta (deletion, microscopy) PMID:23697806
- mug84: mug84delta (deletion, microscopy) PMID:20473289; mug84delta (deletion, microscopy) PMID:23697806
- mug89: mug89delta (deletion, microscopy) PMID:20473289; mug89delta (deletion, microscopy) PMID:23697806
- mvd1: mvd1delta (deletion, microscopy) PMID:20473289; mvd1delta (deletion, microscopy) PMID:23697806
- myo1 (myosin I myo1): myo1delta (deletion, cell growth assay) PMID:16087707; myo1-head (partial_amino_acid_deletion, Not assayed or wild type, cell growth assay) PMID:11260263; myo1-S361A (amino_acid_mutation, Not assayed or wild type, cell growth assay) PMID:11260263; 1 more
- myo2: myo2delta-tail (partial_amino_acid_deletion, Not assayed or wild type, cell growth assay) PMID:10022828; myo2delta (deletion, microscopy) PMID:20473289; myo2delta (deletion, cell growth assay) PMID:20519959; 8 more
- myo52: myo52+ (wild_type, Overexpression, cell growth assay) PMID:21340088; myo52delta (deletion, cell growth assay) PMID:21652630
- myp2: myp2delta (deletion, cell growth assay) PMID:10769212; myp2+ (wild_type, Overexpression, cell growth assay) PMID:21340088
- myr1: myr1delta (deletion, microscopy) PMID:20473289; myr1delta (deletion, microscopy) PMID:23697806
- mzt1: mzt1delta (deletion, cell growth assay) PMID:23885124; mzt1delta (deletion, microscopy) PMID:24006493
- naa10: naa10delta (deletion, microscopy) PMID:20473289; naa10delta (deletion, microscopy) PMID:23697806
- naa25: naa25delta (deletion, microscopy) PMID:20473289; naa25delta (deletion, microscopy) PMID:23697806
- naf1: naf1delta (deletion, microscopy) PMID:20473289; naf1delta (deletion, microscopy) PMID:23697806
- nak1: nak1-125 (amino_acid_mutation, Not assayed or wild type, cell growth assay) PMID:23649273; nak1delta (deletion, microscopy) PMID:20473289; nak1delta (deletion, microscopy) PMID:23697806; 1 more
- nam9: nam9delta (deletion, microscopy) PMID:20473289; nam9delta (deletion, microscopy) PMID:23697806
- nan1: nan1delta (deletion, microscopy) PMID:20473289; nan1delta (deletion, microscopy) PMID:23697806
- nap1 (histone H2A-H2B chaperone Nap1): nap1delta (deletion, cell growth assay) PMID:18474252
- nap2: nap2delta (deletion, cell growth assay) PMID:18474252
- nar1: nar1delta (deletion, microscopy) PMID:20473289; nar1delta (deletion, microscopy) PMID:23697806
- nat10: nat10delta (deletion, cell growth assay) PMID:25402480
- nbp35: nbp35delta (deletion, microscopy) PMID:20473289; nbp35delta (deletion, microscopy) PMID:23697806
- ncb2 (transcription corepressor): ncb2delta (deletion, microscopy) PMID:20473289; ncb2delta (deletion, microscopy) PMID:23697806
- nce103: nce103delta (deletion, microscopy) PMID:20473289; nce103delta (deletion, microscopy) PMID:23697806
- nda2: nda2delta (deletion, microscopy) PMID:20473289; nda2delta (deletion, microscopy) PMID:23697806; nda2delta (deletion, cell growth assay) PMID:3785193
- nda3: nda3+ (wild_type, Overexpression, cell growth assay) PMID:8972853; nda3delta (deletion, microscopy) PMID:20473289; nda3delta (deletion, microscopy) PMID:23697806
- ndc80 (protein Ndc80): ndc80delta (deletion, microscopy) PMID:20473289; ndc80delta (deletion, microscopy) PMID:23697806
- nde1 (NADH dehydrogenase): nde1+ (wild_type, Overexpression, cell growth assay) PMID:21340088
- ned1 (lipin, phosphatidate phosphatase Ned1): ned1delta (deletion, microscopy) PMID:20473289; ned1delta (deletion, cell growth assay) PMID:20519959; ned1delta (deletion, microscopy) PMID:23697806
- ned8: ned8delta (deletion, microscopy) PMID:20473289; ned8delta (deletion, microscopy) PMID:23697806
- nhp2: nhp2delta (deletion, microscopy) PMID:20473289; nhp2delta (deletion, microscopy) PMID:23697806
- nic1 (plasma membrane NiCoT heavy metal ion transmembrane transporter Nic1): nic1delta (deletion, cell growth assay) PMID:21840412; nic1-1 (disruption, Not assayed or wild type, cell growth assay) PMID:10748059
- nip7: nip7delta (deletion, microscopy) PMID:20473289; nip7delta (deletion, microscopy) PMID:23697806
- nmd3: nmd3delta (deletion, microscopy) PMID:20473289; nmd3delta (deletion, microscopy) PMID:23697806
- nmd5: nmd5+ (wild_type, Overexpression, cell growth assay) PMID:21340088
- nnf1: nnf1delta (deletion, microscopy) PMID:20473289; nnf1delta (deletion, microscopy) PMID:23697806
- nnk1: nnk1delta (deletion, microscopy) PMID:20473289; nnk1delta (deletion, microscopy) PMID:23697806
- nob1: nob1delta (deletion, microscopy) PMID:20473289; nob1delta (deletion, microscopy) PMID:23697806
- noc1: noc1delta (deletion, microscopy) PMID:20473289; noc1delta (deletion, microscopy) PMID:23697806
- noc201: noc201delta (deletion, microscopy) PMID:20473289; noc201delta (deletion, microscopy) PMID:23697806
- noc202: noc202delta (deletion, microscopy) PMID:20473289; noc202delta (deletion, microscopy) PMID:23697806
- noc3: noc3-IIPGY-271-AAAAA (amino_acid_mutation, Not assayed or wild type, cell growth assay) PMID:18606828; noc3delta (deletion, microscopy) PMID:20473289; noc3delta (deletion, microscopy) PMID:23697806; 1 more
- noc4: noc4delta (deletion, microscopy) PMID:20473289; noc4delta (deletion, microscopy) PMID:23697806
- nog1 (GTP-binding protein Nog1): nog1delta (deletion, microscopy) PMID:20473289; nog1delta (deletion, microscopy) PMID:23697806; nog1+ (wild_type, Overexpression, cell growth assay) PMID:21340088
- nop10: nop10delta (deletion, microscopy) PMID:20473289; nop10delta (deletion, microscopy) PMID:23697806
- nop14: nop14delta (deletion, microscopy) PMID:20473289; nop14delta (deletion, microscopy) PMID:23697806
- nop2: nop2delta (deletion, microscopy) PMID:20473289; nop2delta (deletion, microscopy) PMID:23697806
- nop4: nop4delta (deletion, microscopy) PMID:20473289; nop4delta (deletion, microscopy) PMID:23697806
- nop56 (U3 snoRNP protein Nop56): nop56delta (deletion, microscopy) PMID:20473289; nop56delta (deletion, microscopy) PMID:23697806
- nop58: nop58delta (deletion, microscopy) PMID:20473289; nop58delta (deletion, microscopy) PMID:23697806; nop58delta (deletion, cell growth assay) PMID:15797925
- nop8: nop8delta (deletion, microscopy) PMID:20473289; nop8delta (deletion, microscopy) PMID:23697806
- nop9: nop9delta (deletion, microscopy) PMID:20473289; nop9delta (deletion, microscopy) PMID:23697806
- not1: not1delta (deletion, microscopy) PMID:20473289; not1delta (deletion, microscopy) PMID:23697806
- npa3 (GTPase npa3): npa3delta (deletion, microscopy) PMID:20473289; npa3delta (deletion, microscopy) PMID:23697806
- npl4: npl4delta (deletion, microscopy) PMID:20473289; npl4delta (deletion, microscopy) PMID:23697806
- npr3: npr3delta (deletion, microscopy) PMID:20473289; npr3delta (deletion, cell growth assay) PMID:20519959; npr3delta (deletion, microscopy) PMID:23697806
- npt1: npt1delta (deletion, microscopy) PMID:20473289; npt1delta (deletion, microscopy) PMID:23697806
- nrf1 (vacuolar transporter chaperone (VTC) complex, GTPase regulator subunit Nrf1): nrf1+ (wild_type, Overexpression, cell growth assay) PMID:10628977
- nrs1: nrs1delta (deletion, microscopy) PMID:20473289; nrs1delta (deletion, microscopy) PMID:23697806
- nsa2: nsa2delta (deletion, microscopy) PMID:20473289; nsa2delta (deletion, microscopy) PMID:23697806
- nse1: nse1delta (deletion, microscopy) PMID:20473289; nse1delta (deletion, microscopy) PMID:23697806; nse1delta (deletion, cell growth assay) PMID:12966087
- nse2: nse2delta (deletion, microscopy) PMID:20473289; nse2delta (deletion, microscopy) PMID:23697806; nse2delta (deletion, cell growth assay) PMID:12966087
- nse3: nse3-Y264A,L265A (amino_acid_mutation, Not assayed or wild type, cell growth assay) PMID:21364888; nse3delta (deletion, microscopy) PMID:20473289; nse3delta (deletion, microscopy) PMID:23697806; 1 more
- nse4: nse4delta (deletion, microscopy) PMID:20473289; nse4delta (deletion, microscopy) PMID:23697806
- nsp1: nsp1delta (deletion, microscopy) PMID:20473289; nsp1delta (deletion, microscopy) PMID:23697806; nsp1delta (deletion, cell growth assay) PMID:15116432
- ntr1: ntr1delta (deletion, microscopy) PMID:20473289; ntr1delta (deletion, microscopy) PMID:23697806
- ntr2: ntr2delta (deletion, microscopy) PMID:20473289
- nuc1: nuc1delta (deletion, microscopy) PMID:20473289; nuc1delta (deletion, microscopy) PMID:23697806; nuc1delta (deletion, cell growth assay) PMID:2537310; 1 more
- nuc2: nuc2delta (deletion, microscopy) PMID:20473289; nuc2delta (deletion, microscopy) PMID:23697806; nuc2delta (deletion, cell growth assay) PMID:2297790
- nuf2: nuf2delta (deletion, microscopy) PMID:20473289; nuf2delta (deletion, microscopy) PMID:23697806; nuf2delta (deletion, cell growth assay) PMID:11685532; 4 more
- nup107: nup107delta (deletion, microscopy) PMID:20473289; nup107delta (deletion, microscopy) PMID:23697806; nup107delta (deletion, cell growth assay) PMID:12618370; 1 more
- nup120: nup120delta (deletion, microscopy) PMID:20473289; nup120delta (deletion, cell growth assay) PMID:15116432; nup120delta (deletion, cell growth assay) PMID:23658229
- nup146: nup146delta (deletion, microscopy) PMID:20473289; nup146delta (deletion, microscopy) PMID:23697806; nup146delta (deletion, cell growth assay) PMID:15116432; 1 more
- nup155: nup155delta (deletion, cell growth assay) PMID:24637836
- nup186: nup186delta (deletion, microscopy) PMID:20473289; nup186delta (deletion, microscopy) PMID:23697806; nup186delta (deletion, cell growth assay) PMID:15116432
- nup189: nup189-deltaN (partial_amino_acid_deletion, Not assayed or wild type, cell growth assay) PMID:24637836; nup189-deltaC (partial_amino_acid_deletion, Not assayed or wild type, cell growth assay) PMID:24637836; nup189delta (deletion, microscopy) PMID:20473289; 2 more
- nup211: nup211delta (deletion, microscopy) PMID:20473289; nup211delta (deletion, microscopy) PMID:23697806; nup211delta (deletion, cell growth assay) PMID:19557351; 1 more
- nup44: nup44delta (deletion, microscopy) PMID:20473289; nup44delta (deletion, microscopy) PMID:23697806; nup44delta (deletion, cell growth assay) PMID:15116432
- nup45: nup45delta (deletion, microscopy) PMID:20473289; nup45delta (deletion, microscopy) PMID:23697806; nup45delta (deletion, cell growth assay) PMID:15797925
- nup82: nup82delta (deletion, cell growth assay) PMID:24637836; nup82+ (wild_type, Overexpression, cell growth assay) PMID:21340088
- nup85: nup85delta (deletion, microscopy) PMID:20473289; nup85delta (deletion, microscopy) PMID:23697806; nup85delta (deletion, cell growth assay) PMID:15116432
- nup97: nup97delta (deletion, microscopy) PMID:20473289; nup97delta (deletion, microscopy) PMID:23697806; nup97delta (deletion, cell growth assay) PMID:17846589
- nus1: nus1delta (deletion, cell growth assay) PMID:25066056
- nxt2: nxt2delta (deletion, microscopy) PMID:20473289; nxt2delta (deletion, microscopy) PMID:23697806
- ogm2: ogm2delta (deletion, cell growth assay) PMID:15948957
- ogm4: ogm4+ (wild_type, Overexpression, cell growth assay) PMID:21340088
- ole1: ole1delta (deletion, microscopy) PMID:20473289; ole1delta (deletion, microscopy) PMID:23697806
- orb6: orb6delta (deletion, microscopy) PMID:20473289; orb6delta (deletion, microscopy) PMID:23697806; orb6delta (deletion, cell growth assay) PMID:9636183; 1 more
- orc1: orc1+ (wild_type, Overexpression, cell growth assay) PMID:8895665; rid1-1 (nucleotide_mutation, Not assayed or wild type, cell growth assay) PMID:20799962; orc1delta (deletion, microscopy) PMID:20473289; 3 more
- orc2: orc2delta (deletion, microscopy) PMID:20473289; orc2delta (deletion, microscopy) PMID:23697806; orc2delta (deletion, cell growth assay) PMID:8552194
- orc3: orc3delta (deletion, microscopy) PMID:20473289; orc3delta (deletion, microscopy) PMID:23697806
- orc4: orc4deltaN (partial_amino_acid_deletion, Not assayed or wild type, cell growth assay) PMID:11850415; orc4delta (deletion, microscopy) PMID:20473289; orc4delta (deletion, microscopy) PMID:23697806; 1 more
- orc5: orc5::ura4+(nt246-993) (disruption, Null, cell growth assay) PMID:10523506; orc5-H37 (amino_acid_mutation, Not assayed or wild type, cell growth assay) PMID:18414064; orc5-H19 (amino_acid_mutation, Not assayed or wild type, cell growth assay) PMID:18414064; 2 more
- orc6: orc6delta (deletion, microscopy) PMID:20473289; orc6delta (deletion, microscopy) PMID:23697806
- orm1: orm1delta (deletion, microscopy) PMID:20473289; orm1delta (deletion, microscopy) PMID:23697806
- ost1 (dolichyl-diphosphooligosaccharide--protein glycosyltransferase Ost1): ost1-3 (amino_acid_mutation, Not assayed or wild type, cell growth assay) PMID:37792890; ost1delta (deletion, microscopy) PMID:20473289; ost1delta (deletion, microscopy) PMID:23697806
- ost2: ost2delta (deletion, microscopy) PMID:20473289; ost2delta (deletion, microscopy) PMID:23697806
- ost3: ost3delta (deletion, microscopy) PMID:20473289; ost3delta (deletion, microscopy) PMID:23697806
- ost4: ost4delta (deletion, microscopy) PMID:20473289; ost4delta (deletion, microscopy) PMID:23697806
- paa1: paa1delta (deletion, microscopy) PMID:20473289; paa1delta (deletion, microscopy) PMID:23697806
- pac1: pac1delta::ura4+ (disruption, Null, cell growth assay) PMID:1989884; pac1delta (deletion, microscopy) PMID:20473289; pac1delta (deletion, microscopy) PMID:23697806
- pam1 (proteasome core particle subunit beta 6): pam1delta (deletion, microscopy) PMID:20473289; pam1delta (deletion, microscopy) PMID:23697806
- pat1: pat1-as8 (amino_acid_mutation, Not assayed or wild type, cell growth assay) PMID:23986474; pat1-114 (amino_acid_mutation, Not assayed or wild type, cell growth assay) PMID:9671458; pat1-114 (amino_acid_mutation, Not assayed or wild type, cell growth assay) PMID:11818066; 3 more
- pbn1: pbn1delta (deletion, microscopy) PMID:20473289; pbn1delta (deletion, microscopy) PMID:23697806
- pbr1: pbr1delta (deletion, microscopy) PMID:20473289; pbr1delta (deletion, microscopy) PMID:23697806
- pcf11: pcf11delta (deletion, microscopy) PMID:20473289; pcf11delta (deletion, microscopy) PMID:23697806
- pch1: pch1delta (deletion, microscopy) PMID:20473289; pch1delta (deletion, microscopy) PMID:23697806; pch1delta (deletion, cell growth assay) PMID:9115279
- pci2: pci2delta (deletion, microscopy) PMID:20473289; pci2delta (deletion, microscopy) PMID:23697806
- pck2: pck2+ (wild_type, Overexpression, cell growth assay) PMID:9199286
- pcm1: pcm1delta (deletion, microscopy) PMID:20473289; pcm1delta (deletion, microscopy) PMID:23697806; pcm1delta (deletion, cell growth assay) PMID:17284461; 3 more
- pcn1: pcn1-29 (amino_acid_mutation, Not assayed or wild type, cell growth assay) PMID:10449724; pcn1delta (deletion, microscopy) PMID:20473289; pcn1delta (deletion, microscopy) PMID:23697806; 15 more
- pcp1: pcp1delta (deletion, microscopy) PMID:20473289; pcp1delta (deletion, microscopy) PMID:23697806; pcp1delta (deletion, cell growth assay) PMID:11864908; 5 more
- pcs60: pcs60+ (wild_type, Overexpression, cell growth assay) PMID:21340088
- pct1: pct1delta (deletion, microscopy) PMID:20473289; pct1delta (deletion, microscopy) PMID:23697806; pct1delta (deletion, cell growth assay) PMID:11737862; 1 more
- pda1 (pyruvate dehydrogenase e1 component alpha subunit Pda1): pda1delta (deletion, microscopy) PMID:20473289; pda1delta (deletion, microscopy) PMID:23697806
- pdc101: pdc101delta (deletion, microscopy) PMID:20473289; pdc101delta (deletion, microscopy) PMID:23697806
- pdf1: pdf1delta (deletion, microscopy) PMID:20473289; pdf1delta (deletion, microscopy) PMID:23697806; pdf1delta (deletion, cell growth assay) PMID:15075260
- pdi1: pdi1delta (deletion, microscopy) PMID:20473289; pdi1delta (deletion, microscopy) PMID:23697806
- pdp3: pdp3+ (wild_type, Overexpression, cell growth assay) PMID:21340088
- pdx1: pdx1+ (wild_type, Overexpression, cell growth assay) PMID:21340088
- peg1: cls1-28 (amino_acid_mutation, Not assayed or wild type, cell growth assay) PMID:31615768; peg1+ (wild_type, Overexpression, cell growth assay) PMID:21340088; peg1delta (deletion, microscopy) PMID:20473289; 1 more
- pep12: pep12delta (deletion, microscopy) PMID:20473289; pep12delta (deletion, microscopy) PMID:23697806; pep12delta (deletion, cell growth assay) PMID:21757403
- pep3: pep3delta (deletion, microscopy) PMID:20473289; pep3delta (deletion, microscopy) PMID:23697806
- pfh1: pfh1delta (deletion, microscopy) PMID:20473289; pfh1delta (deletion, microscopy) PMID:23697806; pfh1delta (deletion, cell growth assay) PMID:12058079; 7 more
- pfk1: pfk1delta (deletion, microscopy) PMID:20473289; pfk1delta (deletion, microscopy) PMID:23697806
- pfs2 (mRNA cleavage and polyadenylation specificity factor complex, WD repeat protein Pfs2): pfs2delta (deletion, microscopy) PMID:20473289; pfs2delta (deletion, microscopy) PMID:23697806; pfs2::ura4+ (disruption, Not assayed or wild type, cell growth assay) PMID:15743824
- pga2: pga2delta (deletion, microscopy) PMID:20473289; pga2delta (deletion, microscopy) PMID:23697806
- pga3: pga3delta (deletion, microscopy) PMID:20473289; pga3delta (deletion, microscopy) PMID:23697806
- pgi1: pgi1delta (deletion, microscopy) PMID:20473289; pgi1delta (deletion, microscopy) PMID:23697806
- pgk1: pgk1delta (deletion, microscopy) PMID:20473289; pgk1delta (deletion, microscopy) PMID:23697806
- pgm1: pgm1delta (deletion, microscopy) PMID:20473289; pgm1delta (deletion, microscopy) PMID:23697806
- pgr1: pgr1delta (deletion, microscopy) PMID:20473289; pgr1delta (deletion, microscopy) PMID:23697806; pgr1delta (deletion, cell growth assay) PMID:9287302; 1 more
- pgs1: pgs1delta (deletion, microscopy) PMID:20473289; pgs1delta (deletion, microscopy) PMID:23697806
- pgt1: pgt1::KanMX4 (disruption, Not assayed or wild type, cell growth assay) PMID:19180638
- phf1 (PHD finger domain-containing protein Phf1): phf1delta (deletion, microscopy) PMID:20473289; phf1delta (deletion, microscopy) PMID:23697806; phf1delta (deletion, cell growth assay) PMID:17434129
- phf2: phf2delta (deletion, microscopy) PMID:20473289; phf2delta (deletion, microscopy) PMID:23697806; phf2delta (deletion, cell growth assay) PMID:17434129
- php2: php2delta (deletion, cell growth assay) PMID:1899284
- phs1: phs1delta (deletion, microscopy) PMID:20473289; phs1delta (deletion, microscopy) PMID:23697806
- pic1: pic1delta (deletion, microscopy) PMID:20473289; pic1delta (deletion, microscopy) PMID:23697806; pic1delta (deletion, cell growth assay) PMID:16199877
- pik1: pik1-11 (amino_acid_mutation, Not assayed or wild type, cell growth assay) PMID:37815455; pik1-11 (amino_acid_mutation, Not assayed or wild type, microscopy) PMID:37815455; pik1delta (deletion, microscopy) PMID:23697806
- pim1: pim1-46 (unknown, Not assayed or wild type, cell growth assay) PMID:7987414; pim1+ (wild_type, Overexpression, cell growth assay) PMID:21340088; pim1delta (deletion, microscopy) PMID:20473289; 1 more
- pir2 (C2H2-type zinc finger domain-containing protein): pir2delta (deletion, microscopy) PMID:20473289; pir2delta (deletion, microscopy) PMID:23697806
- pis1: pis1delta (deletion, microscopy) PMID:20473289; pis1delta (deletion, microscopy) PMID:23697806
- pkd2: pkd2-464-710 (partial_amino_acid_deletion, Overexpression, cell growth assay) PMID:37723847; pkd2-1-424 (partial_amino_acid_deletion, Overexpression, cell growth assay) PMID:37723847; pkd2+ (wild_type, Overexpression, cell growth assay) PMID:37723847; 7 more
- pkl1: pkl1+ (wild_type, Overexpression, cell growth assay) PMID:21340088; pkl1+ (wild_type, Overexpression, cell growth assay) PMID:29167352; pkl1+ (wild_type, Overexpression, cell growth assay) PMID:8898367
- pla1: pla1delta (deletion, microscopy) PMID:20473289; pla1delta (deletion, microscopy) PMID:23697806; pla1delta (deletion, cell growth assay) PMID:23980030
- plb2: plb2+ (wild_type, Overexpression, cell growth assay) PMID:21340088
- plc1: plc1delta (deletion, cell growth assay) PMID:7732727
- plo1: plo1-ts2 (amino_acid_mutation, Not assayed or wild type, cell growth assay) PMID:12815070; plo1-YM572AA (amino_acid_mutation, Overexpression, cell growth assay) PMID:12615979; plo1-FN519AA (amino_acid_mutation, Overexpression, cell growth assay) PMID:12615979; 28 more
- plp2: plp2delta (deletion, microscopy) PMID:20473289; plp2delta (deletion, microscopy) PMID:23697806
- pls1: pls1+ (wild_type, Overexpression, cell growth assay) PMID:21340088
- pma1 (P3-type proton ATPase Pma1): pma1delta (deletion, microscopy) PMID:20473289; pma1delta (deletion, microscopy) PMID:23697806
- pmc4: pmc4delta (deletion, microscopy) PMID:20473289; pmc4delta (deletion, microscopy) PMID:23697806
- pmh1: pmh1delta (deletion, microscopy) PMID:20473289; pmh1delta (deletion, microscopy) PMID:23697806; pmh1delta (deletion, cell growth assay) PMID:15829570
- pmm1: pmm1-1 (unknown, Not assayed or wild type, cell growth assay) PMID:11839792; pmm1delta (deletion, microscopy) PMID:20473289; pmm1delta (deletion, microscopy) PMID:23697806; 1 more
- pmo25: pmo25delta (deletion, microscopy) PMID:20473289; pmo25delta (deletion, microscopy) PMID:23697806; pmo25delta (deletion, cell growth assay) PMID:16096637; 2 more
- png1: png1delta (deletion, microscopy) PMID:20299455
- pno1: pno1delta (deletion, microscopy) PMID:20473289; pno1delta (deletion, cell growth assay) PMID:20519959; pno1delta (deletion, microscopy) PMID:23697806; 1 more
- pob1: pob1delta (deletion, microscopy) PMID:20473289; pob1delta (deletion, microscopy) PMID:23697806; pob1deltaC (partial_amino_acid_deletion, Not assayed or wild type, cell growth assay) PMID:10436025; 1 more
- pof1: pof1delta (deletion, microscopy) PMID:20473289; pof1delta (deletion, microscopy) PMID:23697806
- pof10: pof10+ (wild_type, Overexpression, cell growth assay) PMID:11820777
- pof6: pof6delta (deletion, microscopy) PMID:20473289; pof6delta (deletion, cell growth assay) PMID:20519959; pof6delta (deletion, microscopy) PMID:23697806
- pol1: pol1-ts16 (nucleotide_mutation, Not assayed or wild type, cell growth assay) PMID:9693370; pol1delta (deletion, microscopy) PMID:20473289; pol1delta (deletion, microscopy) PMID:23697806; 14 more
- pol5: pol5delta (deletion, microscopy) PMID:20473289; pol5delta (deletion, microscopy) PMID:23697806; pol5delta (deletion, cell growth assay) PMID:16816948
- pop100: pop100delta (deletion, microscopy) PMID:20473289; pop100delta (deletion, microscopy) PMID:23697806
- pop23: pop23delta (deletion, microscopy) PMID:20473289; pop23delta (deletion, microscopy) PMID:23697806
- pop4: pop4delta (deletion, microscopy) PMID:20473289; pop4delta (deletion, microscopy) PMID:23697806
- pop5: pop5delta (deletion, microscopy) PMID:20473289; pop5delta (deletion, microscopy) PMID:23697806
- pop7: pop7delta (deletion, microscopy) PMID:20473289; pop7delta (deletion, microscopy) PMID:23697806
- pop8: pop8delta (deletion, microscopy) PMID:20473289; pop8delta (deletion, microscopy) PMID:23697806
- pos5: pos5delta (deletion, microscopy) PMID:23697806
- pot1: pot1delta (deletion, microscopy) PMID:20473289; pot1delta (deletion, microscopy) PMID:23697806; pot1delta (deletion, cell growth assay) PMID:11349150
- ppa1: ppa1+ (wild_type, Overexpression, microscopy) PMID:8389306
- ppa2: ppa2+ (wild_type, Overexpression, microscopy) PMID:8389306; ppa2-D70N (amino_acid_mutation, Not assayed or wild type, cell growth assay) PMID:22267499
- ppc1: ppc1delta (deletion, microscopy) PMID:20473289; ppc1delta (deletion, microscopy) PMID:23697806
- ppc89: ppc89-1-550 (partial_amino_acid_deletion, Overexpression, cell growth assay) PMID:38985524; ppc89delta (deletion, microscopy) PMID:20473289; ppc89delta (deletion, microscopy) PMID:23697806; 5 more
- ppe1: ekc2-213 (unknown, Not assayed or wild type, cell growth assay) PMID:12773390; ppe1delta (deletion, cell growth assay) PMID:7628434
- ppp1: ppp1delta (deletion, microscopy) PMID:20473289; ppp1delta (deletion, microscopy) PMID:23697806
- pps1: pps1delta (deletion, microscopy) PMID:20473289; pps1delta (deletion, microscopy) PMID:23697806
- ppt1: ppt1delta (deletion, cell growth assay) PMID:14695938; ppt1delta (deletion, cell growth assay) PMID:37156397; ppt1delta (deletion, cell growth assay) PMID:24911838
- pre1: pre1delta (deletion, microscopy) PMID:20473289; pre1delta (deletion, microscopy) PMID:23697806
- pre10: pre10delta (deletion, microscopy) PMID:20473289; pre10delta (deletion, microscopy) PMID:23697806
- pre3: pre3delta (deletion, microscopy) PMID:20473289; pre3delta (deletion, microscopy) PMID:23697806
- pre4: pre4delta (deletion, microscopy) PMID:23697806
- pre5: pre5delta (deletion, microscopy) PMID:20473289; pre5delta (deletion, microscopy) PMID:23697806
- pre8: pre8delta (deletion, microscopy) PMID:20473289; pre8delta (deletion, microscopy) PMID:23697806
- prh1: prh1delta (deletion, microscopy) PMID:20473289; prh1delta (deletion, microscopy) PMID:23697806
- pro3: pro3delta (deletion, microscopy) PMID:20473289; pro3delta (deletion, microscopy) PMID:23697806
- prp1: prp1delta (deletion, microscopy) PMID:20473289; prp1delta (deletion, microscopy) PMID:23697806; prp1-4 (amino_acid_mutation, Not assayed or wild type, cell growth assay) PMID:9286671
- prp10: prp10delta (deletion, microscopy) PMID:20473289; prp10delta (deletion, microscopy) PMID:23697806; prp10::ura4+ (disruption, Null, cell growth assay) PMID:9837997
- prp11: prp11-AAAA (amino_acid_mutation, Not assayed or wild type, cell growth assay) PMID:22064476; prp11delta (deletion, microscopy) PMID:20473289; prp11delta (deletion, microscopy) PMID:23697806
- prp12: prp12delta (deletion, microscopy) PMID:20473289; prp12delta (deletion, microscopy) PMID:23697806
- prp16: prp16delta (deletion, microscopy) PMID:20473289; prp16delta (deletion, microscopy) PMID:23697806
- prp17: prp17delta (deletion, cell growth assay) PMID:15797925
- prp18: prp18delta (deletion, microscopy) PMID:20473289; prp18delta (deletion, microscopy) PMID:23697806
- prp19: prp19delta (deletion, microscopy) PMID:20473289; prp19delta (deletion, microscopy) PMID:23697806
- prp2: prp2-12 (amino_acid_mutation, Not assayed or wild type, cell growth assay) PMID:9917066; prp2delta (deletion, microscopy) PMID:20473289; prp2delta (deletion, microscopy) PMID:23697806; 21 more
- prp22: prp22+ (wild_type, Overexpression, cell growth assay) PMID:21340088; prp22delta (deletion, microscopy) PMID:20473289; prp22delta (deletion, microscopy) PMID:23697806
- prp24: prp24delta (deletion, microscopy) PMID:20473289; prp24delta (deletion, microscopy) PMID:23697806
- prp28: prp28delta (deletion, microscopy) PMID:20473289; prp28delta (deletion, microscopy) PMID:23697806
- prp3: prp3delta (deletion, microscopy) PMID:20473289; prp3delta (deletion, microscopy) PMID:23697806; prp3-2 (unknown, Not assayed or wild type, cell growth assay) PMID:9745017
- prp31: prp31delta (deletion, microscopy) PMID:20473289; prp31delta (deletion, microscopy) PMID:23697806; prp31delta (deletion, cell growth assay) PMID:10871341
- prp38: prp38delta (deletion, microscopy) PMID:20473289; prp38delta (deletion, microscopy) PMID:23697806
- prp39: prp39delta (deletion, microscopy) PMID:20473289; prp39delta (deletion, microscopy) PMID:23697806
- prp4: prp4-EGY1 (amino_acid_mutation, Not assayed or wild type, cell growth assay) PMID:9102632; prp4-EGY2 (amino_acid_mutation, Not assayed or wild type, Chromatin immunoprecipitation experiment) PMID:9102632; prp4-73 (amino_acid_mutation, Not assayed or wild type, Other) PMID:11252721; 5 more
- prp40: prp40delta (deletion, microscopy) PMID:20473289; prp40delta (deletion, microscopy) PMID:23697806
- prp43: prp43delta (deletion, microscopy) PMID:20473289; prp43delta (deletion, microscopy) PMID:23697806

Phenotype: inviable vegetative cell population
A cell population phenotype in which all cells in the population are inviable in the vegetative growth phase of the life cycle.
Identifier: FYPO:0002061
Synonyms: inviable cell population during vegetative growth; lethal in vegetative cell population
Parent terms: is a inviable cell population
